Organism: Homo sapiens
Source: Harmonizome dataset PFOCR Pathway Figure Associations 2023
Set type: pathway

Genes (12):
CD14, CD19, CD3E, CD86, EGR1, EGR2, EGR3, ID2, ID3, IL13, IRF8, PAX5

Set: PMC3184987__F5
Activation-Induced Cytidine Deaminase (AID)-Associated Multigene Signature to Assess Impact of AID in Etiology of Diseases with Inflammatory Component (Pathway Figure Optical Character Recognition, )
Study: PMC3184987
Link: https://pfocr.wikipathways.org/figures/PMC3184987__F5.html
